Set: Zinc finger, U1-type
Species: Homo sapiens
Database: Harmonizome dataset InterPro Predicted Protein Domain Annotations
Link: https://www.ebi.ac.uk/interpro/entry/IPR003604
Set type: protein domain
Association: protein-protein domain associations by sequence similarity to domain signatures
Measurement: association by computational motif search

Genes (24):
ZNF385D, ZMAT4, ZFHX3, CIZ1, ZNF385A, ZMAT2, ZNF622, DNAJC21, ZNF346, ZMAT1, ZMAT3, ZNF407, ZFR2, ZFR, MATR3, ZFHX4, ZNF385B, ZNF318, SF3A2, WBP4, ZFHX2, ZNF638, SNRPC, RBM20
